# 3-oxoacyl-[acyl-carrier-protein] reductase (NADPH) activity

Organism: Nakaseomyces glabratus CBS 138
Source: Gene Ontology annotations
Aspect: molecular function
Evidence codes: IEA electronic annotation

Catalysis of the reaction: (3R)-3-hydroxyacyl-[acyl-carrier protein] + NADP+ = 3-oxoacyl-[acyl-carrier protein] + NADPH + H+.

Genes annotated directly (1):
- CAGL0E06138g: enables, IEA

Identifier: GO:0004316
Synonyms: 3-oxoacyl-[acyl-carrier protein] reductase activity; 3-oxoacyl-ACP reductase activity
Parent terms: is a oxidoreductase activity, acting on the CH-OH group of donors, NAD or NADP as acceptor
